Gene list: KEGG_MEDICUS_REFERENCE_ACTIVATION_OF_PRC2_2_BY_UBIQUITINATION_OF_H2AK119_IN_GERMLINE_GENES
Species: Homo sapiens
Database: MSigDB 2026.2.Hs, KEGG MEDICUS pathways
Description: Pathway Definition from KEGG: PRC1.6 -- (MGA,MAX+L3MBTL2+E2F6) -- H2AK119+UB -> PRC2.2. Activation of PRC2.2 by ubiquitination of H2AK119 in germline genes. Pathway ID: N01614. Pathway type: Reference. Pathway class: nt06523 Epigenetic regulation by Polycomb complexes.
Exact source: N01614

Members (27):
AEBP2, CBX3, E2F6, EED, EHMT1, EHMT2, EZH1, EZH2, H2AC1, H2AC4, HDAC1, HDAC2, JARID2, L3MBTL2, MAX, MGA, PCGF6, RBBP4, RBBP7, RING1, RNF2, RYBP, SUZ12, TFDP1, UBB,
WDR5, YAF2
